Compound: Ro 15-4513
Species: Homo sapiens
Database: Probes & Drugs

Targets (18):
- GABRQ (gamma-aminobutyric acid type A receptor subunit theta): biochemical pActivity 8.4
- GABRA6 (gamma-aminobutyric acid type A receptor subunit alpha6): biochemical pActivity 8.4
- GABRG2 (gamma-aminobutyric acid type A receptor subunit gamma2): biochemical pActivity 8.59; cellular pActivity 8.59
- GABRD (gamma-aminobutyric acid type A receptor subunit delta): biochemical pActivity 8.4
- ALOX15 (arachidonate 15-lipoxygenase): biochemical pActivity 4.6
- GABRB3 (gamma-aminobutyric acid type A receptor subunit beta3): biochemical pActivity 8.59; cellular pActivity 8.59
- GABRA3 (gamma-aminobutyric acid type A receptor subunit alpha3): biochemical pActivity 8.6
- GABRB1 (gamma-aminobutyric acid type A receptor subunit beta1): biochemical pActivity 8.4
- GABRA5 (gamma-aminobutyric acid type A receptor subunit alpha5): inverse agonist; biochemical pActivity 8.42; cellular pActivity 8.51
- GABRB2 (gamma-aminobutyric acid type A receptor subunit beta2): biochemical pActivity 8.4
- GABRE (gamma-aminobutyric acid type A receptor subunit epsilon): biochemical pActivity 8.4
- GABRG3 (gamma-aminobutyric acid type A receptor subunit gamma3): biochemical pActivity 8.4
- ALDH1A1 (aldehyde dehydrogenase 1 family member A1): biochemical pActivity 4.55
- GABRA2 (gamma-aminobutyric acid type A receptor subunit alpha2): biochemical pActivity 8.59; cellular pActivity 8.59
- GABRA4 (gamma-aminobutyric acid type A receptor subunit alpha4): biochemical pActivity 8.4
- GABRG1 (gamma-aminobutyric acid type A receptor subunit gamma1): biochemical pActivity 8.4
- GABRA1 (gamma-aminobutyric acid type A receptor subunit alpha1): biochemical pActivity 8.4
- GABRP (gamma-aminobutyric acid type A receptor subunit pi): biochemical pActivity 8.4
